# METHARBITAL

Organism: Homo sapiens
Source: DGIdb

Targets (20):
- GABRG3 (gamma-aminobutyric acid type A receptor subunit gamma3): positive modulator; ChEMBL, TTD
- GABRG2 (gamma-aminobutyric acid type A receptor subunit gamma2): positive modulator; ChEMBL
- GABRA6 (gamma-aminobutyric acid type A receptor subunit alpha6): positive modulator; ChEMBL, TEND, TdgClinicalTrial
- GABRB2 (gamma-aminobutyric acid type A receptor subunit beta2): positive modulator; ChEMBL
- GABRB1 (gamma-aminobutyric acid type A receptor subunit beta1): positive modulator; ChEMBL
- CHRNA4 (cholinergic receptor nicotinic alpha 4 subunit): TEND, TdgClinicalTrial
- GABRP (gamma-aminobutyric acid type A receptor subunit pi): positive modulator; ChEMBL
- GABRA1 (gamma-aminobutyric acid type A receptor subunit alpha1): positive modulator; ChEMBL, TEND, TdgClinicalTrial
- GABRG1 (gamma-aminobutyric acid type A receptor subunit gamma1): positive modulator; ChEMBL
- GABRB3 (gamma-aminobutyric acid type A receptor subunit beta3): positive modulator; ChEMBL
- CHRNA7 (cholinergic receptor nicotinic alpha 7 subunit): TEND, TdgClinicalTrial
- GABRQ (gamma-aminobutyric acid type A receptor subunit theta): positive modulator; ChEMBL
- GRIK2 (glutamate ionotropic receptor kainate type subunit 2): TEND, TdgClinicalTrial
- GABRA2 (gamma-aminobutyric acid type A receptor subunit alpha2): positive modulator; ChEMBL, TEND, TdgClinicalTrial
- GABRA3 (gamma-aminobutyric acid type A receptor subunit alpha3): positive modulator; ChEMBL, TEND, TdgClinicalTrial
- GRIA2 (glutamate ionotropic receptor AMPA type subunit 2): TEND, TdgClinicalTrial
- GABRA4 (gamma-aminobutyric acid type A receptor subunit alpha4): positive modulator; ChEMBL, TEND, TdgClinicalTrial
- GABRE (gamma-aminobutyric acid type A receptor subunit epsilon): positive modulator; ChEMBL
- GABRD (gamma-aminobutyric acid type A receptor subunit delta): positive modulator; ChEMBL
- GABRA5 (gamma-aminobutyric acid type A receptor subunit alpha5): positive modulator; ChEMBL, TEND, TdgClinicalTrial
